# proinflammatory cytokines and chemokines (M29)

Organism: Homo sapiens
Source: Blood transcription modules (Li and others, 2014)

Genes (10):
- IL6 (interleukin 6)
- C3 (complement C3)
- CCL20 (C-C motif chemokine ligand 20)
- IL1A (interleukin 1 alpha)
- CCRL2 (C-C motif chemokine receptor like 2)
- TNF (tumor necrosis factor)
- PTX3 (pentraxin 3)
- IL1B (interleukin 1 beta)
- CCL3 /// CCL3L1 /// CCL3L3
- CXCL8 (C-X-C motif chemokine ligand 8)
